Pseudoachondroplasia
Homo sapiens, Enrichr library Rare Diseases AutoRIF Gene Lists

Set type: genes associated with a disease
Resource: https://amp.pharm.mssm.edu/geneshot/

Genes (50):
BAD, BMP2, C2, CA2, CASP3, CD47, COIL, COL10A1, COL11A1, COL11A2, COL1A1, COL2A1, COL9A1, COL9A2, COL9A3, DCN, DDIT3, DMD, FGFR3, FMOD, HDAC1, INS, KIT, MAL, MATN1,
MATN3, MATN4, MMUT, MSC, NCAN, NOTO, NOX4, PPP1R15A, REN, SERPINH1, SHOX, SLC26A2, SOX10, SOX5, SOX9, SP1, SPARC, TGFB1, THBS1, TNF, TRIO, TYR, VIP, XBP1, ZBTB7A
